Organism: Saccharomyces cerevisiae
Source: YeastEnrichr library GO Molecular Function 2018
Set type: genes annotated to a Gene Ontology molecular function

Genes (9):
- TRK1 (Trk1p)
- TRK2 (Trk2p)
- ENA2 (Na(+)-exporting P-type ATPase ENA2)
- ENA1 (Na(+)/Li(+)-exporting P-type ATPase ENA1)
- KCH1 (Kch1p)
- PRM6 (pheromone-regulated K(+) transporter PRM6)
- TOK1 (Tok1p)
- YVC1 (Yvc1p)
- VHC1 (Vhc1p)

Gene list: potassium ion transmembrane transporter activity (GO:0015079)
